GO term: vacuolar transport
Species: Caenorhabditis elegans
Database: Gene Ontology annotations
Description: The directed movement of substances into, out of or within a vacuole.
Identifier: GO:0007034
Parent terms: is a intracellular transport
Child terms with annotated genes: protein targeting to vacuole (8); Golgi to vacuole transport (10); lysosomal transport (17); late endosome to vacuole transport (17)
Aspect: biological process
Evidence codes: IBA biological aspect of ancestor; IEA electronic annotation; IMP mutant phenotype

Genes annotated directly (2):
- spe-39 (Spermatogenesis-defective protein 39): involved in, IMP PMID:19109425; IBA
- vps-41 (Vacuolar protein sorting-associated protein 41 homolog): involved in, IMP PMID:9159129; IBA

Genes annotated directly: involved in, IBA (4):
vps-51, gop-1, vha-16, ccz-1

Genes annotated directly: involved in, IEA (10):
- C01A2.4 (Charged multivesicular body protein 2b)
- chmp-7 (CHMP7 winged helix domain-containing protein)
- vps-2 (Charged multivesicular body protein 2a)
- stam-1 (Signal transducing adapter molecule 1)
- R12C12.5 (Charged multivesicular body protein 4b)
- did-2 (Charged multivesicular body protein 1b)
- vps-20 (Charged multivesicular body protein 6)
- vps-24 (Charged multivesicular body protein 3)
- vps-60 (Charged multivesicular body protein 5)
- vps-32.1 (Charged multivesicular body protein 4b)

Further genes annotated to more specific terms (33):
- ctns-1 (Cystinosin homolog)
- haf-9 (ABC-type antigen peptide transporter)
- apm-3 (MHD domain-containing protein)
- mon-2 (Monensin-resistant homolog 2)
- vti-1 (t-SNARE coiled-coil homology domain-containing protein)
- CD4.11 (MAM domain-containing protein)
- bec-1 (Beclin homolog)
- vps-36 (Vacuolar protein-sorting-associated protein 36)
- vps-8 (Vacuolar protein sorting-associated protein 8 central domain-containing protein;Vps8 domain-containing protein)
- aps-3 (AP complex mu/sigma subunit domain-containing protein)
- vps-22 (Vacuolar-sorting protein SNF8)
- cln-3.1 (Battenin)
- sand-1 (Vacuolar fusion protein MON1 homolog)
- apm-1 (MHD domain-containing protein)
- cln-3.2 (Battenin)
- mvb-12 (Multivesicular body subunit 12A)
- vps-18 (Vacuolar protein sorting-associated protein 18 homolog)
- ZK632.12 (uncharacterized protein)
- unc-101 (AP-1 complex subunit mu-1-I;MHD domain-containing protein)
- haf-4 (ABC-type antigen peptide transporter)
- apd-3 (AP-3 complex subunit delta;AP-3 complex subunit delta domain-containing protein)
- ego-2 (BRO1 domain-containing protein)
- arl-8 (ADP-ribosylation factor-like protein 8B)
- vps-25 (Vacuolar protein-sorting-associated protein 25)
- vps-52 (Vacuolar protein sorting-associated protein 52 homolog)
- tsg-101 (Tumor susceptibility gene 101 protein)
- snpn-1 (SNAPIN protein homolog)
- vps-28 (Vacuolar protein sorting-associated protein 28 homolog)
- rab-7 (Ras-related protein Rab-7a)
- vps-37 (VPS37 C-terminal domain-containing protein)
- vps-15 (non-specific serine/threonine protein kinase)
- dpy-23 (AP-2 complex subunit mu)
- ril-2 (RNAi-Induced Longevity)
